Gene set: TG(18:0/20:2n6/14:1(9Z))
Species: Homo sapiens
Database: Harmonizome dataset HMDB Metabolites of Enzymes
Link: http://www.hmdb.ca/metabolites/HMDB45131
Set type: metabolite
Association: protein-metabolite associations by manual literature curation
Measurement: association by literature curation

Genes (34):
CEL, CES1, DGAT1, CPT2, CPT1B, PLB1, P4HB, LIPE, PNLIPRP2, MTTP, MGLL, SLC27A1, LIPA, PNPLA3, MOGAT3, APOB, CETP, APOE, MOGAT1, PNPLA4, DGAT2, MOGAT2, LIPG, PNLIP, APOA4,
APOA5, LIPC, CD36, APOA1, APOC3, PNLIPRP1, LIPF, CPT1A, LPL
